Organism: Homo sapiens
Source: Harmonizome dataset Pathway Commons Protein-Protein Interactions
Set type: interacting protein
Association: protein-protein associations from low-throughput or high-throughput protein-protein interaction data
Measurement: association by data aggregation

Genes (351):
NUMA1, TUBB, AZGP1, MRPS27, SMARCA5, TMLHE, YKT6, RAE1, HOXB9, COX5B, SF3B5, EHMT2, MSX1, POLR2C, RAB10, IPO4, KPNA2, NUP50, PCBD2, HIKESHI, BCL7C, LMNA, SKA3, GCN1, MRPS35,
RCBTB1, HSPD1, HEY1, RPS14, ALYREF, HNRNPA1, SF1, SERPINE1, TMPO, MED9, KPNA4, BCAS2, NPM1, RBFOX2, ZCCHC10, TIMM44, BET1, POLR2G, FIS1, DES, FBXW7, HCFC1, NACA, RER1, SRI,
MED21, XPO1, HSP90AA1, PPIG, RAB1A, MED7, COL1A1, CCNC, APOD, CAMSAP3, DDX39B, CEP55, TERF2, PRPF19, HMMR, MED8, PTBP1, RECQL5, DCD, DNAJA2, POLR2A, RPS20, RPL38, DDX50, THOC2,
CDC23, EXOSC4, KANSL3, RPAP2, RPLP0, SMARCB1, CAD, TMED10, DDB1, POLR2D, AHCTF1, SMN2, COA5, MRPS6, XPO5, MRPS22, CBX4, DDX52, CCT4, ESR2, ASH2L, TNRC6C, MYBBP1A, NOL8, SNRNP35,
CELF2, PRPF31, SMC4, LSM2, ATAD3C, UPF2, HOXC8, POLR2F, POLR2L, APP, SRSF3, GNL3L, SNX3, CDK2, MED24, CDC42, EEF1A1, C1orf35, POLR2E, HSPA1L, CCT3, RPL36AL, RUVBL1, GTSE1, NEFM,
MARK2, ZMAT5, HSPA8, CSE1L, UBB, PDCD6, RBM39, TCOF1, MED25, U2SURP, MED6, FLYWCH1, ESR1, MRPS17, ESS2, MED10, CTPS1, NOC4L, MRPS15, NUP155, TF, VAT1, GSTP1, P4HB, ARG1,
RSL1D1, CDK19, NOP58, TRMT112, MYL6, PRC1, ARL1, MTA2, NONO, LSM14A, PRMT1, MED14, CDK11B, PNN, ASF1A, IER3IP1, MSANTD4, DNAJA1, RPS18, STN1, TXN, ZNHIT3, RNPS1, HNRNPF, PIP,
H1-3, RPS11, RPRD1A, PDCD7, CDK8, MED4, FIP1L1, BACH1, NOLC1, SEPTIN9, YIPF1, HDAC6, UBR5, RPS19BP1, ANXA2, RPL11, CUL2, MED23, MARCKS, BAG2, TUBA1A, TNPO2, ARCN1, IL25, SNAP29,
RNPC3, MED31, ZNF281, MAZ, STAU1, ERC1, GATAD2A, MED29, RPLP0P6, RPS4X, TP53, PTCD3, IPO5, ANAPC5, CNOT12, HSPA9, TRIM24, CHD9, ACTB, MRPS2, CLASP1, ABCC5, HMGB1, NCOR1, GPN3,
SS18L1, EXOC4, MED1, CMSS1, SNRPD1, MED19, MAP7D2, LDHB, MED13L, MYL12A, ACIN1, DIMT1, CCAR1, TRIP11, MED20, RPS7, HAUS7, MYH10, PLS3, RAB8B, AP3B1, UPF1, ZBTB9, NRIP1, DICER1,
RPS28, RAN, KLF16, SSBP1, MKI67, UTP14A, MRPS31, EIF4A1, MYLK2, MED16, POLR2B, PABPC5, LYZ, HNRNPM, MED17, RAB23, RPL35A, ACTR1A, GIPC1, CCDC59, CLU, ZC3HAV1, UBTF, PRP4K, POLR2K,
DDX20, DNAJC9, AIFM1, HERC2, TADA2A, TAF15, ANAPC10, TFCP2, DAZAP1, SRP19, TARDBP, PTBP3, UBC, TRIM33, WDR41, TNPO1, POLR2J, MED18, TIA1, MZT2B, MSH6, WDR48, ABL1, MED27, MED28,
PPIL1, MED11, DAP3, LUC7L3, DDX31, PLA2G7, POLR2I, SACK1D, LENG1, TUBA1C, SEC16A, NCOA3, MED22, MED12, HOXA9, RABAC1, SEC24B, AFF4, RPS10, CPSF6, SSRP1, ZNF768, DYNLL2, HOXC9, SNRPE,
FBL, GFAP, RPS27, TTN, MED13, MED15, DDX21, CHAF1A, DDX3X, NOP56, DNALI1, ZC3H13, TOPBP1, SNRPA, RPL30, DNM2, ANAPC2, CFL1, RANGAP1, MED26, RAC3, ANAPC1, ELL2, P3H1, ARL8B,
POLR2H

Gene list: MED30
mediator complex subunit 30. The multiprotein TRAP/Mediator complex facilitates gene expression through a wide variety of transcriptional activators. MED30 is a component of this complex that appears to be metazoan specific (Baek et al., 2002 [PubMed 11909976]).[supplied by OMIM, Nov 2010] (NCBI Entrez Gene Database, 90390)
Link: http://www.ncbi.nlm.nih.gov/gene/90390
